microRNA set: regulation of regulatory T cell differentiation (GO:0045589)
Species: Homo sapiens
Database: miEAA, GO Annotations indirect mature

microRNAs (67):
hsa-miR-1-3p hsa-miR-1180-3p hsa-miR-1224-3p hsa-miR-1224-5p hsa-miR-1227-5p hsa-miR-1236-3p hsa-miR-124-3p hsa-miR-1247-3p hsa-miR-1343-3p hsa-miR-140-3p hsa-miR-148b-3p hsa-miR-17-5p hsa-miR-183-5p hsa-miR-193b-3p hsa-miR-19b-3p hsa-miR-2276-3p hsa-miR-302a-3p hsa-miR-302b-3p hsa-miR-302c-3p hsa-miR-302d-3p hsa-miR-302e hsa-miR-331-3p hsa-miR-3622a-3p hsa-miR-3622b-3p hsa-miR-372-3p
hsa-miR-373-3p hsa-miR-3937 hsa-miR-3943 hsa-miR-4268 hsa-miR-4438 hsa-miR-4497 hsa-miR-4640-5p hsa-miR-4664-3p hsa-miR-4726-5p hsa-miR-4731-5p hsa-miR-4751 hsa-miR-4755-3p hsa-miR-4786-3p hsa-miR-5004-5p hsa-miR-503-5p hsa-miR-5089-5p hsa-miR-512-3p hsa-miR-520a-3p hsa-miR-520b-3p hsa-miR-520c-3p hsa-miR-520d-3p hsa-miR-520e-3p hsa-miR-544b hsa-miR-5587-3p hsa-miR-5589-5p
hsa-miR-615-3p hsa-miR-619-5p hsa-miR-6504-3p hsa-miR-6506-5p hsa-miR-6736-3p hsa-miR-6783-3p hsa-miR-6786-3p hsa-miR-6787-3p hsa-miR-6799-5p hsa-miR-6807-5p hsa-miR-6840-5p hsa-miR-6890-3p hsa-miR-6895-5p hsa-miR-7151-3p hsa-miR-7843-3p hsa-miR-877-3p hsa-miR-92a-3p
